LRRC47
Homo sapiens, Harmonizome dataset Pathway Commons Protein-Protein Interactions

leucine rich repeat containing 47.  (NCBI Entrez Gene Database, 57470)

Link: http://www.ncbi.nlm.nih.gov/gene/57470
Set type: interacting protein
Association: protein-protein associations from low-throughput or high-throughput protein-protein interaction data
Measurement: association by data aggregation

Genes (1225):
PSMC4, IGF2BP3, DSG1, BCLAF1, CPSF4, PKN2, KRT5, HSPA6, PLOD1, TUBG1, GTF2I, TUBGCP2, DDX55, CHD8, KHDRBS1, FECH, PRKAR2A, CD81, FBL, ATM, APOBEC3B, MARS1, RBM45, ORC2, GTF3C4,
EBNA1BP2, GLDC, RASSF5, FLNC, PPP6R3, RPS13, C1QBP, HDAC2, WDR48, SRPRA, RACGAP1, EIF4G2, HARS2, HSPA1B, UBE2Q1, CCT2, DHX8, USP6, YY1, KEAP1, SMCHD1, GAPVD1, NEK1, RPS8, VRK1,
RPS19, PSPC1, GULP1, PSMC6, AGO3, UBE2N, LUC7L3, POLE, DNAJC7, DHX38, EXOC3, GSPT1, SENP3, CHD3, HSPA4, LRWD1, CPAP, TBK1, COPS5, HEXIM2, PSMA1, MBD3, HADHB, STK3, TUFM,
DUS3L, SUMO3, KTI12, TRMT61A, DENND3, RPS25, MAP1LC3A, BRCC3, CSTF3, FAM91A1, DDX41, ACIN1, ABCD3, TOP1, ABRAXAS1, SHOC2, NAP1L1, NOL12, TCP1, NUP160, SMARCC1, TUBA1C, RBMX, USP42, TNRC6B,
FARP1, YTHDC2, DOCK7, SF3A1, TRMT112, TRIP13, DHX16, DPF2, HSPD1, ARRB1, TRIP12, MAD1L1, EIF3H, CAMK2G, EHHADH, PARVA, CHTOP, ACOT9, TNIP3, KIF21A, MYH9, AKAP8, SSBP1, TMEM214, WDR33,
MMS19, SF3A3, PURA, PSMD1, NELFB, ACTL6A, YLPM1, EIF4A1, BRD8, TUBB3, FHOD1, ATP5F1B, GMPS, LSM7, STAG1, HNRNPA1, TIAL1, RTCA, SNRPD2, TRMT6, STK4, KIF2C, DDB1, AP1B1, RPL21,
PRPF19, DDX54, TFAM, RPS17, CYP2C8, RSL1D1, HNRNPK, CLTC, EIF2S2, EIF4E, ABRAXAS2, TRIM41, EXOSC6, PFKM, PRDX2, BEND5, NELFA, ESF1, AURKA, ATAD1, UBA52, HSPA4L, CDC23, GTF3C3, IGKC,
DYNC1LI1, LARS1, ENAH, PWP1, HDAC1, CDK2, NCLN, CDC5L, NDC80, MCCC2, FARSA, CIZ1, PECR, MCM5, RBM17, MRPS14, TRIM25, DIMT1, YME1L1, KYAT3, H4C6, BCAS2, NFKB1, EIF3I, SNRNP70,
DDX6, GLO1, RPS12, AP2M1, KRT27, CTTN, P4HB, CDK12, THUMPD1, RPS27, LARP1, SF3B5, VPS35, AQR, HSPA12A, DLAT, CSTB, NXF1, WDR5, SNRPB2, SERBP1, EIF4G1, LUC7L, HELLS, PDHA1,
AFG2B, UHRF1, MED4, PRKDC, SF3B3, SPATS2L, NME1, RBM10, PTCD3, SRP14, U2SURP, RIOX1, EXOC2, ZC3H4, H1-2, NTPCR, PCBP1, GTPBP4, PEF1, CA2, NDUFS1, SMC1A, MLH1, AMOT, HDLBP,
RPL3, MIF, SMC2, KMT2D, RFC3, THOC6, ELOB, USP32, METTL13, HNRNPA3, SEPTIN9, FERMT1, PTGS2, HNRNPR, TNKS, KPNA3, TUBB2A, ARHGEF2, YBX3, LRRC40, MCM6, PFKP, SNRPB, ARID1A, KHSRP,
DNM1L, SLC25A22, RBM14, AFG3L2, FYTTD1, TSN, PLK1, RFC2, SRSF5, SQSTM1, RBBP7, EML4, MTHFD1, RPS14, HNRNPU, MAP2K2, MORF4L1, SLFN5, IPO9, CYFIP1, NARS2, GUF1, RBM4, COPE, SMN2,
MCM3, RPL17, EIF3B, GGH, SNRPA1, CSK, CDKN2AIP, KARS1, KRT9, IRS4, EEF1E1, PICALM, RIOK1, SFXN1, NIPSNAP1, RPL23A, MYO15B, NONO, SART1, ASCC3, SRSF6, EEF1B2, DNAJC10, SPTAN1, SLC25A11,
FN1, PARK7, G3BP2, COX6C, RANBP2, NOLC1, RBM15B, G3BP1, NFIC, SNW1, SIRT7, RPS5, ETV6, STRAP, XRCC5, TTK, GCN1, TSLIG3A, PRPF40A, PDHB, FOXK1, DHRS2, DDX18, ACTB, MAP1A,
EIF3C, S100A9, DIAPH3, GEMIN4, ALDH3A2, CDC73, RBM3, LSM3, CDC16, SRSF2, NSUN5, SUGT1, NIPBL, TOR1AIP1, CSE1L, NUP153, CHEK1, HNRNPH3, ETF1, TECR, EIF5B, CPSF6, PSMC5, DIDO1, HNRNPCL1,
AP3B1, SDHA, ZC3HAV1, GRWD1, EIF4A3, LRRC59, SRP68, DHX15, HS2ST1, ACTA1, SLC25A4, NAA38, RING1, PPA1, DYNC1H1, SUPV3L1, MYBBP1A, POLD1, SNRPD3, HKDC1, BABAM1, SRSF4, DOK1, PRDX3, PCMT1,
PRDX5, RBM22, MORF4L2, CLPX, VPS4B, KRT24, LDHAL6A, RARS1, H2BC3, PAICS, POLR2E, RBM42, BRIX1, TAF12, PLEC, CNP, HNRNPAB, POP4, UIMC1, GABARAP, KRT78, ROCK2, HIRA, HNRNPF, EHD1,
ENO1, CKAP5, ZC3H15, PLRG1, FLNB, CCT3, NR2C2, RPS15A, PARP4, RAD21, KPNA2, AIMP1, DDX23, GTF3C1, SRP19, PPP1R12A, RXRB, CHD1L, USP39, RPL5, TMEM160, GRB2, XPNPEP3, API5, DDX46,
HNRNPUL1, CIRBP, FASTKD2, SRSF9, U2AF1, HNRNPA2B1, RBBP5, PIK3R4, LIMS1, GABARAPL2, AP2A1, KPNB1, NCOR2, FUBP1, DARS1, RAD50, TUBB4B, EIF2S1, XRN2, RFC4, EIF5A, IQSEC1, PSMC3, DCTN1, MTA2,
OAT, RBM12B, ALYREF, TUBA1A, KRT1, PRDX1, RPS6KB2, PBXIP1, LRRK2, PHB2, RRP12, DRG1, MRPS22, BUB3, NSF, HNRNPD, HSPA5, SLC25A3, TRIM28, VPS4A, CPNE3, RPS9, DIS3, RPS3A, TRIM21,
ARF5, TJP2, EPRS1, PRMT1, RPL13, EXOC1, RPL10A, MRPL11, KRT10, CCT5, GPI, CORO1C, BAZ1A, HBS1L, ATR, ACLY, C18orf32, DDX39A, DHX9, EEF2, PBK, SCAF4, RPL26, CALML5, SRP72,
RPL22, RPS23, MAP1LC3B, RPLP0, RPTN, PRPF6, YAE1, HSPB1, DYNC1LI2, ATG7, DEPDC7, RFC1, CPSF2, TAF15, POLR3A, GRB7, CCDC124, GPKOW, MTREX, CWF19L1, SRPX, AFG2A, IMPDH2, HARS1, AIFM1,
PEG10, KRT8, LONP1, ANXA7, NIBAN2, ENO2, EXOC4, TRUB1, POLR2B, ZCCHC8, ABCE1, F8, KRT77, KRT16, XRCC6, NUP133, FUS, MRE11, NDUFA5, SNRNP200, SPTBN1, THOC1, TAOK1, HSP90AB1, PHB1,
DIAPH1, UBXN1, ARHGEF1, SEC23B, U2AF2, NDUFB4, DCTN2, PKP3, H2BC21, UBE2L3, PES1, MRPS35, HSPA9, PABPC1, SHMT2, DPY30, PABPN1, LBR, CKB, NMT1, COQ8A, TMPO, KRT2, ELAVL1, GTPBP10,
KRT19, MYL1, NUP210, COPS6, NME2, VARS2, BTAF1, PPP1CA, CSDE1, TUBGCP3, TUBB1, RCBTB1, GATAD2A, DAP3, UNC45A, DMAP1, DDX19B, TXN, KCNH2, CCT7, PPP1CC, DNAH1, PEG3, AIMP2, TAF9,
TSG101, CYFIP2, UCHL5, RPL7A, CDK1, CSNK2A2, PSMC2, MAP1B, TNFAIP3, RPLP1, RFC5, ANLN, DLD, SFXN4, MDN1, SF3B1, IPO5, DNAJA2, ABCF1, ABCF3, RALY, CAPZB, RPP30, RNH1, COPB1,
DKC1, SEC23A, MLKL, RPS28, HMGB3, CCAR1, SAFB2, KRT75, CLINT1, PYCR1, DDX5, NSMAF, AGO2, NCAPG, GTF2E1, CFL1, KLHL12, MVP, RPL11, AURKB, RPS11, NUP37, RBBP6, LUC7L2, RPS4X,
SNRPG, COPS3, RPS10, GPT2, PRPF38B, EEF1G, PRKCI, YWHAB, PSMA4, ZNF787, KIF4A, RPL38, RPL36, FOXK2, TSR1, ADD3, QARS, POFUT2, PUS1, PUF60, DDX3X, GSDME, ACTR1A, CSNK2A1, CLP1,
USP10, RPL4, SSR4, RPS18, ACTBL2, PCF11, USP7, SMARCD1, ATG4A, COXFA4, SGPL1, SEC24B, PCBP2, MELK, LAS1L, WASF1, HSPA7, HNRNPH1, ILF3, UBL4A, CHD7, BZW2, IGF2BP1, MYO1C, UBAP2L,
ALDH8A1, EXOSC2, DDX1, HSPA8, MRPS31, DDX39B, FLG, POLRMT, TIMM23, HERC2, CDC27, SMARCB1, NR2F2, NCOR1, RASSF1, EIF3L, ME2, TUBA4A, PRPF31, SNRPA, RPL18, TBL1XR1, NOP9, KIF27, SRSF3,
FANCI, MAP2K7, EEF1A1, SET, RPP38, ACSL5, KRT71, ATP1A1, ACTA2, AHCY, DGAT2L7P, GTF3C2, SRRT, SMAP1, PLOD3, CAND1, PHGDH, RPS20, RPL24, MYO1B, SMU1, FXR1, PYGB, GNA14, HMGB1,
CPSF3, HTATSF1, TRMT2A, RPS24, HNF4A, YWHAH, AHCYL1, HNRNPM, TFPI, NUP214, NUDC, RPL6, PKM, MRPS12, TUBA3C, NUCLEOLIN, SMURF2, CTNNA1, H1-5, PRPF8, HNRNPC, SMARCA5, CPSF1, ASF1A, WIZ,
MAP2K3, PELP1, HNRNPA0, LSM14A, SEC31B, MSH2, HEXIM1, SEH1L, HNRNPLL, NBN, ARAP1, XPO6, POLR3D, PSMD13, NR2F6, IGF2BP2, MTHFD2, SRSF10, HACD3, DAZAP1, PARVB, CTNND1, MRPL53, SMARCE1, BZW1,
STRBP, POLR2A, BCL7C, IK, NUDT1, DNAJC9, EHD4, RPL31, BAG4, KIFBP, CCNB1, SEPTIN7, TGM3, SREK1, RUVBL1, SRRM1, SFPQ, DOCK1, LGALS3BP, CCT8, RO60, TIA1, NACC1, RNMT, SF3B2,
EIF3E, EIF3F, PSMD3, EPS8L2, EPPK1, EFTUD2, NUP155, ALDH1B1, PDLIM7, RBM15, CCNT1, TARDBP, UBE2M, HIP1R, FBXO6, SLC25A6, MYL6, TWF1, RIF1, HIGD1A, PBDC1, TJP1, NUDT21, DOCK2, PSMD12,
EMG1, EXOC5, MRPS11, COPA, SMC4, PAK4, RBMXL2, GTF2B, HSP90AA1, COPG1, TFG, ATP5PO, MAT2A, KIF11, USP48, IMP3, ZNF326, ADNP, RCOR1, CPSF7, JUP, GFAP, LMNA, ARHGAP19, SF3B4,
SUMO2, PCNA, ARCN1, PPP1R10, POP1, TOX4, SND1, NUP107, MATR3, PPP2R1B, WDR18, CLPB, CNKSR2, RTRAF, PAXIP1, TPR, POP5, THOC2, DBR1, PDCD6IP, PSMD6, GEMIN5, EIF4B, YWHAE, MTAP,
CHCHD1, MAP4, TP53, HLTF, NAT1, PSMD11, NCOA5, MARCKS, CAPZA1, KRT18, AHNAK, LSM2, POLR1C, CAPRIN1, GNAL, SRSF1, SEC61A1, H1-10, SRP9, HK1, AASDHPPT, DNAJC13, RNF2, RPS26, ACTR2,
INTS3, RPL8, ATP2A2, ACTR1B, SSB, HSPH1, TTN, KRT14, MDH2, DNM2, ATG3, RPL18A, DPM3, SLC25A1, RAD18, AMPD1, HMGB2, PNN, RPS2, NUP88, ARF4, SMARCA2, GATAD2B, BYSL, EIF5A2,
ORC3, SLC25A5, IARS1, PUM2, GTPBP1, CAD, UBE3C, EWSR1, RPLP2, OLA1, RPS6, RBM39, RPL23, RUVBL2, VIM, MRPL39, LDHA, EEFSEC, NOC4L, DNAJA1, BMS1, MOGS, SNRPD1, PSMB5, METTL1,
PPP2R1A, SMC3, PRPSAP2, SCYL2, MAP7D1, RACK1, EIF3G, FLG2, KPNA1, MRPS26, TUBB, MSH5, ATP5F1A, TSLIG3B, SNUPN, CLTCL1, CHERP, SYNCRIP, PRDX6, POGZ, FASN, CDK3, COPB2, RRP1, SEC24C,
NCAPD2, MIMS1, IQCB1, RPS4Y1, PSMD5, ACTG1, RCC2, SAFB, ZNF638, PTBP1, HSD17B10, RNPS1, ATIC, RPS16, ALDH9A1, YTHDF3, FBXO3, DDX21, LRPPRC, MAGED2, NIPSNAP2, TRAP1, EIF2S3, RANBP9, SETX,
UBC, PPIA, NOP56, ANAPC1, CSNK2B, LSM1, RCC1, ATRX, MYO1D, GSTP1, KRT76, NARS1, SMARCAD1, SLC16A1, RANGAP1, INTS12, FEN1, THRAP3, DDX20, IQGAP3, UPF1, BUB1B, POLR3C, CTPS1, MRPS34,
BUB1, ERH, DDX17, EIF4H, MAP4K4, KIF2A, RBM12, ILK, PBRM1, HSP90B1, ILF2, MSH6, SHMT1, ARFGEF2, PFN1, CCT4, ASPH, EEF1D, ABT1, CDK9, HUWE1, SRP54, UGGT2, LSM6, CNOT1,
PSMD2, NUF2, H2AC19, VPS33B, SYMPK, HADHA, RAE1, SLIRP, DDX47, POLR2C, EXOSC4, RTCB, LTV1, DSP, INTS1, KDM1A, GAPDH, FYCO1, PSMC1, CHD4, PIP4K2A, SHROOM3, PRKAG1, CUL1, SLC25A13,
PDCD6, NSUN2, NPM1, RPL35, UPF2, HNRNPUL2, AP1G2, MRPS21, NCAPH, IQGAP1, CCT6A, RPS6KA4, IQGAP2, RPS7, TARS2, H3-3A, EEF1A2, MTHFD1L, SNRPE, DDX42, MOV10, PPP4R2, HNRNPDL, TRA2A, APBB1IP,
RPL19, OXSR1, SNRNP40, CUL9, GMDS, CSTA, ERP44, LDHB, SMARCC2, INTS13, VASP, FIP1L1, EXOC7, RPL27A, WASF2, BLM, SRSF7, KRT13, PAK1, PDXK, WAPL, NOMO2, ATG4B, SAMHD1, EXOSC10,
MRM1, MICU1, TEX10, CARM1, PDIA6, TUBA3E, RPS3, SRRM2, PRP4K, IGHA1, MAP1S, CAPG, COPG2, PUS7, EIF3A, HSPA1L, RPL12, APEX1, HSP90AB2P, ZNF207, PRPF39, AHSA1, SUB1, AGO1, RPS29,
HNRNPH2, MYCBP2, SRSF11, NELFCD, MPHOSPH10, MTDH, LDLRAP1, GART, PGD, UBA5, DDX19A, HNRNPL, HSDL2, MMP2, PGM3, SNRPC, TFB2M, RPL14, EIF3D, RPN1, BABAM2, ALB, TLN1, TIMM50, SPTLC1
